Organism: Homo sapiens
Source: Harmonizome dataset GeneSigDB Published Gene Signatures
Set type: PubMedID
Association: gene-PubMedID associations by PubMedID of publication reporting gene signature
Measurement: association by data aggregation

Genes (18):
- RABEP1 (rabaptin, RAB GTPase binding effector protein 1)
- TMF1 (TATA element modulatory factor 1)
- ZNF148 (zinc finger protein 148)
- DDAH2 (DDAH family member 2, ADMA-independent)
- EIF5A (eukaryotic translation initiation factor 5A)
- PHF20 (PHD finger protein 20)
- CDC14B (cell division cycle 14B)
- DAB2 (DAB adaptor protein 2)
- RUBCNL (rubicon like autophagy enhancer)
- TXNDC9 (thioredoxin domain containing 9)
- WARS1 (tryptophanyl-tRNA synthetase 1)
- EPB41L4B (erythrocyte membrane protein band 4.1 like 4B)
- PHACTR2 (phosphatase and actin regulator 2)
- TMCC1 (transmembrane and coiled-coil domain family 1)
- ANP32E (acidic nuclear phosphoprotein 32 family member E)
- SHANK2 (SH3 and multiple ankyrin repeat domains 2)
- H2AJ (H2A.J histone)
- TFAP2A (transcription factor AP-2 alpha)

Gene list: 19088021-Table4
Study: PMID:19088021
Link: http://genesigdb.org/genesigdb/signaturedetail.jsp?signatureId=19088021-Table4
